Gene set: abnormality of the curvature of the cornea
Species: Homo sapiens
Database: Harmonizome dataset GWASdb SNP-Phenotype Associations
Link: http://jjwanglab.org/gwasdb/gwasdb2/gwasdb2/go_trait/HP:0100691
Set type: phenotype
Association: gene-phenotype associations by manual GWAS curation
Measurement: genetic association by data aggregation from genome-wide association and other genetic association studies

Genes (45):
- MTOR (mechanistic target of rapamycin kinase)
- PDGFRA (platelet derived growth factor receptor alpha)
- LOC729173
- SLC8A3 (solute carrier family 8 member A3)
- WIPF3 (WAS/WASL interacting protein family member 3)
- EIF2AK4 (eukaryotic translation initiation factor 2 alpha kinase 4)
- GABRG3 (gamma-aminobutyric acid type A receptor subunit gamma3)
- GPC6 (glypican 6)
- VAX2 (ventral anterior homeobox 2)
- NKAIN2 (sodium/potassium transporting ATPase interacting 2)
- MDGA2 (MAM domain containing glycosylphosphatidylinositol anchor 2)
- DNAH5 (dynein axonemal heavy chain 5)
- PDE4D (phosphodiesterase 4D)
- SMPDL3B (sphingomyelin phosphodiesterase acid like 3B)
- MAML2 (mastermind like transcriptional coactivator 2)
- BICC1 (BicC family RNA binding protein 1)
- LMO7 (LIM domain 7)
- PTN (pleiotrophin)
- KCNE3 (potassium voltage-gated channel subfamily E regulatory subunit 3)
- SUCLG2 (succinate-CoA ligase GDP-forming subunit beta)
- FLJ45872
- CHSY1 (chondroitin sulfate synthase 1)
- NXPH1 (neurexophilin 1)
- THSD7B (thrombospondin type 1 domain containing 7B)
- TMPRSS9 (transmembrane serine protease 9)
- USP53 (ubiquitin specific peptidase 53)
- GRIN2B (glutamate ionotropic receptor NMDA type subunit 2B)
- SGCA (sarcoglycan alpha)
- PRICKLE2 (prickle planar cell polarity protein 2)
- STX8 (syntaxin 8)
- CACNB4 (calcium voltage-gated channel auxiliary subunit beta 4)
- RFX8 (regulatory factor X8)
- IFIH1 (interferon induced with helicase C domain 1)
- AATF (apoptosis antagonizing transcription factor)
- SNTG1 (syntrophin gamma 1)
- DSP (desmoplakin)
- PCMTD1 (protein-L-isoaspartate (D-aspartate) O-methyltransferase domain containing 1)
- PXDNL (peroxidasin like)
- CNBD1 (cyclic nucleotide binding domain containing 1)
- TRIM67 (tripartite motif containing 67)
- DAB1 (DAB adaptor protein 1)
- ADAM18 (ADAM metallopeptidase domain 18)
- CSMD1 (CUB and Sushi multiple domains 1)
- CASS4 (Cas scaffold protein family member 4)
- TCF4 (transcription factor 4)
